# PMC7956519 F3

Organism: Homo sapiens
Source: Enrichr library PFOCR Pathways 2023
Set type: genes read from a pathway figure of a published paper
Resource: https://pfocr.wikipathways.org/

Genes (12):
APC, HSPA5, HSPA8, HSPA9, MSI2, MYL9, OXR1, PDIA3, RPL11, TAP1, TAP2, TAPBP

Study: PMC7956519
